Organism: Mus musculus
Source: Enrichr library MGI Mammalian Phenotype Level 4 2024
Set type: genes associated with a phenotype
Resource: http://www.informatics.jax.org/

Genes (9):
Adm, Cav1, Cav3, Cmtm3, Des, Idua, Igf2r, Lamp2, Lbx1

Set: Increased Heart Left Ventricle Wall Thickness MP:0021157
